Compound: testosterone
Species: Homo sapiens
Database: DSigDB
Evidence: ChEMBL activity

Targets (6):
- CYP3A4 (cytochrome P450 family 3 subfamily A member 4)
- TDP1 (tyrosyl-DNA phosphodiesterase 1)
- ESR1 (estrogen receptor 1)
- CYP1A2 (cytochrome P450 family 1 subfamily A member 2)
- CYP2C19 (cytochrome P450 family 2 subfamily C member 19)
- CYP2D6 (cytochrome P450 family 2 subfamily D member 6 (gene/pseudogene))
